# multiple mitochondrial dysfunctions syndrome 10

Organism: Xenopus laevis
Source: Alliance of Genome Resources disease annotations
Evidence codes: IEA electronic annotation

A multiple mitochondrial dysfunctions syndrome characterized by proximal and axial muscle weakness, fluctuating creatine kinase elevation, respiratory insufficiency and central nervous symptoms, including learning difficulties and neurobehavioral comorbidities, that has material basis in compound heterozygous mutation in the CIAO1 gene on chromosome 2q11.

Associated genes (2):
- ciao1.L (cytosolic iron-sulfur assembly component 1 L homeolog): implicated via orthology, IEA based on CIAO1 (Hsa)
- ciao1.S (cytosolic iron-sulfur assembly component 1 S homeolog): implicated via orthology, IEA based on CIAO1 (Hsa)

Identifier: DOID:0070737
Synonyms: MMDS10
Parent terms: is a autosomal recessive disease; is a multiple mitochondrial dysfunctions syndrome
